Organism: Homo sapiens
Source: Probes & Drugs

Targets (9):
- MEN1 (menin 1): biochemical pActivity 4.45
- CYP3A4 (cytochrome P450 family 3 subfamily A member 4): biochemical pActivity 5.66
- KMT2A (lysine methyltransferase 2A): biochemical pActivity 4.45
- ADORA3 (adenosine A3 receptor): biochemical pActivity 4.69
- SLC6A2 (solute carrier family 6 member 2): biochemical pActivity 4.68
- SLC6A3 (solute carrier family 6 member 3): biochemical pActivity 7.18
- SLC6A4 (solute carrier family 6 member 4): biochemical pActivity 4.53
- CHRM1 (cholinergic receptor muscarinic 1): cellular pActivity 4.99
- ADRA1A (adrenoceptor alpha 1A): cellular pActivity 4.59

Compound: CLIMBAZOLE
